Organism: Candida albicans SC5314
Source: Gene Ontology annotations
Aspect: cellular component
Evidence codes: IBA biological aspect of ancestor; ISS sequence or structural similarity

Genes annotated directly (2):
- CNB1: part of, IBA
- CMP1: part of, ISS PMID:12933882; IBA

GO term: calcineurin complex
A heterodimeric calcium ion and calmodulin dependent protein phosphatase composed of catalytic and regulatory subunits; the regulatory subunit is very similar in sequence to calmodulin.
Identifier: GO:0005955
Synonyms: protein phosphatase type 2B complex
Parent terms: is a protein serine/threonine phosphatase complex; is a intracellular protein-containing complex
